Compounds and their targets, DGIdb
Organism: Homo sapiens
Each line gives the genes, then the name.

ALDH1A1 (DTC); NFE2L2 (DTC) -> E1501
ALDH1A1 (DTC); NFE2L2 (DTC) -> KAVAIN
ALDH1A1 (DTC); NFE2L2 (DTC); TDP1 (DTC) -> LEAD DIACETATE TRIHYDRATE
ALDH1A1 (DTC); POLK (DTC); EHMT2 (DTC) -> ANTHRALIN
ALDH1A1 (DTC); PRKACA (inhibitor; GuideToPharmacology); EHMT2 (DTC) -> H-89
ALDH1A1 (DTC); PSMD14 (DTC) -> GNF-PF-1656
ALDH1A1 (DTC); RORC (DTC); NFE2L2 (DTC) -> 2,4-HEXADIENAL
ALDH1A1 (DTC); SNCA (DTC) -> GARDENIN
ALDH1A1 (PharmGKB) -> chloroacetaldehyde
ALDH1A1 (PharmGKB) -> ALDOPHOSPHAMIDE
ALDH2 (TTD) -> ALDH2 ACTIVATOR FP-045
ALDH2 (TTD) -> ANS-6637
ALDH2 (TTD) -> ALD-401
ALDH2 (TTD) -> GS-6637
ALDH2 (inhibitor; GuideToPharmacology) -> PRUNETIN
ALDH5A1 (PharmGKB); GABBR1 (agonist; ChEMBL); GABBR2 (agonist; ChEMBL) -> SODIUM OXYBATE
ALDH5A1 (TTD); SLC12A1 (TEND, TdgClinicalTrial) -> CHLORMERODRIN
ALDH5A1 (TTD); SUCNR1 (agonist; GuideToPharmacology) -> SUCCINIC ACID
ALDH5A1 (inhibitor; ChEMBL) -> SODIUM VALPROATE
ALDH5A1 (inhibitor; ChEMBL); ABAT (TEND, TTD, TdgClinicalTrial) -> DIVALPROEX SODIUM
ALDH7A1 (TTD); VDR (agonist; ChEMBL) -> PEFCALCITOL
ALK (CGI) -> Entrictinib
ALK (CIViC) -> 2,4-PYRIMIDINEDIAMINE
ALK (JAX-CKB) -> CCC-003
ALK (JAX-CKB); EML4 (JAX-CKB) -> TPX-0131
ALK (JAX-CKB); EML4 (JAX-CKB) -> CEP-28122
ALK (JAX-CKB); EML4 (JAX-CKB) -> ALK INHIBITOR NVL-655
ALK (JAX-CKB); EML4 (JAX-CKB); BRAF (JAX-CKB) -> SHP2 INHIBITOR PF-07284892
ALK (JAX-CKB); KIF11 (TTD, TdgClinicalTrial); NRAS (JAX-CKB) -> EG5 KINESIN-RELATED MOTOR PROTEIN INHIBITOR 4SC-205
ALK (JAX-CKB); ROS1 (JAX-CKB) -> TQ-B3101
ALK (TTD) -> 1,2,4-triazolo[1,5a]pyridine derivative 2
ALK (TTD); NTRK1 (TTD) -> Benzimidazole derivative 6
ALK (TTD); RET (TTD); ROS1 (TTD) -> Carboxamide derivative 4
ALK (TTD); ROS1 (TTD) -> PMID28270010-Compound-Figure21-b
ALK (inhibitor; CancerCommons, MyCancerGenome, TALC, TTD) -> X-396
ALK (inhibitor; ChEMBL) -> ASP-3026
ALK (inhibitor; ChEMBL, GuideToPharmacology); PTK2 (inhibitor; ChEMBL, GuideToPharmacology, TTD) -> CEP-37440
ALK (inhibitor; ChEMBL, GuideToPharmacology, JAX-CKB, TTD); MET (inhibitor; GuideToPharmacology); EML4 (JAX-CKB) -> ENSARTINIB
ALK (inhibitor; GuideToPharmacology) -> TL13-112
ALK (inhibitor; GuideToPharmacology) -> UNECRITINIB
